Organism: Homo sapiens
Source: Harmonizome dataset ChEA Transcription Factor Binding Site Profiles (part 1 of 2)
Set type: transcription factor binding site profile
Association: gene-transcription factor binding site profile associations from low-throughput or high-throughput transcription factor functional studies
Measurement: association by data aggregation

Genes (5729):
IFFO1, SCUBE2, RER1, LOC153684, CDK14, PDE6B, TMC6, ALOX5AP, ZBTB7A, SLC16A3, PMFBP1, MST1P2, CORO6, DMAP1, CDC26, THTPA, DAP, DGLUCY, TMEM108, ANO10, CNBP, MBD3L1, IGFBP4, GPR88, ZNF213,
POFUT2, SLC22A16, ICAM5, ZNF143, DCLRE1C, LOC730668, MAP1LC3B2, SPATA33, AQP12B, PRXL2B, ALDOA, PEPD, ZNF487, CA4, ANKDD1A, NDUFB6, PRR14, CCDC38, OR10V1, ITGAL, ZNF512, TFRC, INTS13, ARNT2, TACC1,
MED20, EHHADH, ABCA17P, AMZ1, CCNB1, ATAD2B, SCOC, HIVEP3, SERPINE2, RPS6KB1, EGLN2, VPS26B, AKTIP, MICAL2, OGFOD2, ARPC2, INPP5B, MAP2K3, GTF2F1, RANBP1, ARMC10, CDC42SE2, SEPHS1, PPIE, SHISA5,
EMG1, PRMT6, LTAP1, ZNF343, POLR2F, TMEM67, SPINT1, RNF121, EZR, NDUFC1, ARTN, HIRIP3, CEP250, PKP4, IL16, PTP4A2, CD3D, TMED7, PTPN7, CDK5R2, ADPRS, GSTCD, MAIP1, SFXN3, RNF167,
KLHL20, THAP7, DOK7, RTN2, BEND7, SDHC, RTF2, LAMTOR4, ZDHHC19, CTDP1, RUNX3, NSFL1C, TCAIM, INTS4, VPS8, ZNF562, PANX1, AP2A1, HAR1B, ASB13, CAMK2G, KLF10, TMTC1, FRY, COL25A1,
RASGRP3, CDC37, EPDR1, CDKL5, WNT9A, ZBTB49, EHD4, HIC1, TASOR, RHOT1, ATP6V0A4, INTS2, XCL2, STK32B, NEIL2, XIRP1, GPALPP1, H2BC13, HASPIN, C19orf44, NSUN2, LUZP1, B3GNT7, CDK5, PXK,
MED13L, SERPINB2, SDR39U1, NUP50, RPS26, BIN3, LMO2, SLC17A5, FLI1, VPS33B, PIM3, COQ4, RNF44, SYK, PRIMPOL, ANGPT1, PRPF38B, CFAP251, OSCP1, PLCXD1, PRMT2, RASA3, ZNF431, MSI1, TULP4,
EPRS1, C19orf12, TMEM132B, CD180, ABR, MRPL27, MAGOH, CC2D1B, TBX1, SLC2A3, FOXN2, ZNF740, ELP5, SLC25A46, OGDH, HEPACAM, F2RL3, ESAM, SACK1A, RHOBTB3, ZNF287, FZD7, COPS9, SNORD97, VAMP7,
AMPD3, STAT6, BCL11A, ANTXR2, GPIHBP1, UBE2Q1, EEF1AKMT1, LASP1, MAP3K7, HINT2, DBF4B, GAPVD1, RAD52, DLEU7, MTUS2, CIRSR, PRKCSH, STRN3, ZCCHC2, PRPSAP2, AHCTF1, RNF126P1, HEXA-AS1, NLRP2, MRGPRE,
MOXD1, SLC6A4, NGRN, IQSEC1, TENT5B, DCTN3, SYS1-DBNDD2, PDSS1, MFN1, ATG16L1, BCDIN3D, NABP2, SLITRK2, CUL2, POLR2E, ATXN3, POLDIP2, DYNC1I2, USE1, APMAP, TOR1AIP1, NTMT1, ANKMY1, RECK, GRAP2,
CXXC1, CLPTM1L, SLC1A3, FIBP, TRIM2, B9D1, TBC1D23, NCOA4, LOC654342, LOC100133091, PPM1A, LRRFIP1, TMEM231, GNRH2, DNAJB9, BMS1P4, REX1BD, LINC00589, DRC8, EDRF1, SMC2, ZNF609, KCNQ2, GINS2, CCDC59,
NTPCR, IPPK, LOC653653, OMA1, BORCS8-MEF2B, CTCF, DAPK3, SERP1, RAB11FIP3, TCHHL1, TMF1, ZP3, TEX264, CWC15, HOOK2, UGGT2, ADAM6, CHCHD4, RSPH1, LTO1, ROBO3, CCPG1, HMOX2, ZNF684, WDFY2,
PRELID3B, CDC27, NTM, NDUFA13, ADNP, GPR108, MIR124-3, TLE4, APOLD1, COX4I1, LMO1, XYLT2, SUOX, TXNDC12, ATP5PD, ERCC6L2, OFD1, PLAT, CCT3, KCTD2, MACROH2A1, CD109, TOP3A, RGS3, ADAMTS10,
CLIC4, TXN2, TAF1B, PWP1, REXO1L2P, ZBTB16, RPL6, ZFP64, KMT2A, BLM, SCARB1, SEC16A, KSR1, LYPD5, L3MBTL2, NGLY1, SLC22A11, GNG2, CHMP2A, DCAF16, ZNF451, L3MBTL3, CUX2, TERF2IP, RPS23,
PHACTR1, HARS2, TMC8, SPTLC1, ZNF333, SREK1, SMARCD2, KTI12, FBXO21, KBTBD4, ELFN1, PTPN1, EIF3B, SMIM19, RMDN2, HAT1, GNA12, LOC493754, KAT5, RRAS, RDM1, STX2, CCDC97, RSAD1, HS6ST1,
VGLL4, SUB1, SLC17A7, KPNB1, MGRN1, AK1, PTPRR, RSRP1, DSCR9, ACTN4, TRIM63, DPP9, PHF5A, KLF5, GOLGA5, ZPR1, HDAC11, RRP15, KRABD4, ERBIN, RAPGEF1, SF3B1, STX11, SLC25A32, HCLS1,
PPM1F, GPBP1L1, ZNF830, TRAPPC1, NLRP1, IRF2, LRRC1, PLEKHA3, NDUFAB1, ZNF26, MAML1, RUVBL1, DCAF11, ARL6IP5, STK16, SKI, COX5B, ROCK2, DDX19B, TM9SF1, SPRY1, SNAPC2, CACNB1, SUPT4H1, TMEM179,
RAB5IF, SNHG6, LPXN, IRF9, TBC1D21, ZNF256, SCAI, LRRC27, CROCC, UXS1, LOC148709, KIFAP3, ABCD3, IARS1, ARIH2, VPS37C, SPOP, TRNT1, CCL27, LTA4H, FCER1G, GNLY, DNAAF11, UBTD1, C11ORF48,
RWDD3, KAT6A, NSMCE2, TPCN1, PPCDC, TSPAN4, NTHL1, SLC27A3, RNGTT, SYP, ABHD18, BCAS4, TM6SF1, CAAP1, STK11IP, ANP32E, SYN3, MINK1, SH3PXD2B, EMC10, FBXO4, MRPS23, CLCN2, RANBP3, POLR1A,
CES2, ESYT1, TSEN34, LRRC8A, HAUS6, DKK3, ZNF585B, ARRB1, HPN, SLC35A5, ACKR2, RGS9, CRADD, HNRNPLL, DERL1, EIF1, RMND1, TSC2, ZBTB43, LOC284412, EFNB2, ZSWIM3, KIF26B, ANKH, HTRA2,
DYNC2I1, PSMD6, KATNA1, MTHFD2L, SMARCAD1, NLGN4X, ZNF3, CCAR2, KRT1, FAM86B2, UBP1, NECTIN1, FARS2, KRI1, DIABLO, SH2D4B, TNIP2, ZNF23, OGT, DENND6B, NIBAN3, MPPE1, GNAI3, TLN1, SNX1,
RAMP1, COX18, NOTCH2, RAD1, MEMO1, FNBP4, PROSER2, LZTFL1, HSPA12A, CDK4, AP1M1, HROB, MLXIP, PALM, DUSP1, FAM78A, ZNF252P-AS1, CXCL8, MARVELD1, ZNF597, CDK2AP2, C1orf52, SDHAP1, INSIG1, CBY3,
MGAT3, DNAJA3, MRPS27, FBRS, IDE, FAM171B, SERINC3, CNGB3, UBALD1, ASB1, THAP8, PHETA1, ARHGEF39, USPL1, CCK, LENG1, ZNF805, RPL23A, PSTPIP2, GFOD1, TSLIG2, PA2G4P4, TRAPPC6B, YME1L1, MAX,
ZNF552, CEP295, PEX3, MNS1, DIS3L2, FSTL4, PFDN2, MUTYH, CABIN1, OPA3, GATA4, COX6A1, NUDCD3, POLR3GL, CALM1, OVOL1, ATP6V1D, GPAT3, PPP2R5A, TNFAIP3, SLC2A11, GOLIM4, FAU, DNAJC2, BOLA3,
RECQL5, CCT8, DHX38, CATSPER1, CDC42, XPO5, ASMT, OTOF, ITGB1, RELL1, FOXI2, STT3A, CNTN2, ATG10, ARHGAP4, DCTN2, NXT2, PIGU, ASRGL1, SPRING1, RNF168, SOX1, OVCA2, LOC100270804, MS4A6A,
CNIH1, STYXL1, APBA2, DPAGT1, RNF166, OTULINL, COG8, HNRNPA1P10, AP2S1, ZNF592, DENND2A, TOM1, LOC100134317, MAGEF1, ZBTB35, SNORA28, MSANTD2, POLD4, SLC3A1, AAMP, PIK3CG, CNBD2, GIN1, LUZP6, ZBTB37,
ZNRD2, PAFAH1B2, ADH5, VASP, TMEM201, MLPH, NBEAL2, VPS25, RPLP2, SLC7A5, ITGAE, FRMD3, KIF6, SCRN3, MFGE8, MIR150, ADGRA1, NCOR2, EAF1, PRKG2, INPP5D, KANK4, PECAM1, TRA2B, MS4A4A,
POC1A, SEMA6A, TANC2, CEACAM18, TRAPPC8, PPFIA1, CPN1, TMBIM4, PRP4K, MOB3A, ZNF815P, RAB39A, EN1, AGTRAP, MRPL16, FBXL5, SCMH1, QTMAN, FANK1, WDR70, RAC1, TEX2, NUDT12, KHDC4, CX3CR1,
CCND3, MATN2, RPS11, RYK, WASHC4, ZSCAN32, NRF1, REV3L, SHLD1, KIAA0319L, TNNI3K, CDK11A, LOC146481, CCDC142, CFAP119, MAD1L1, ATP5PO, SCRN1, RAD51, SERBP1, UFD1, CELA1, PSPC1, EDEM1, FRS2,
RABGEF1, ST3GAL1, PDLIM7, COG6, CALR3, PUS10, ITGB6, NECAP1, LRRC49, PPID, NAV2, RBAK, FBXL19-AS1, LCMT2, HNRNPA1L2, DENND4B, MIR922, EOLA1, SLC24A3, VPS33A, INSR, LRBA, PARK7, MAP4K3, NFATC2IP,
TSKS, TTC1, MEF2A, MCAT, RNFT2, AFF4, CRTC3, ERI1, ZNF114, CDHR2, GLCCI1, SCO1, UBAP2L, CUX1, SERPINB1, GLIS1, ZFYVE27, DDX50, C2orf76, BAG4, UBE2M, POP5, NSUN4, DBI, HIBCH,
KIF21B, ZNF470, KLHDC10, KIF1C, SYN1, ADI1, STK24, CASS4, ALKAL1, ZHX3, RASSF2, RUNX1T1, PSEN1, FBXO32, PIGZ, SMAD2, P2RX7, METTL15, ASB6, XRCC2, HINFP, EEA1, VPS13A, FBXL7, GTF2H5,
SETD9, DCAKD, RNF24, RELA, FAM174A, HTR1E, ASF1A, STAM, ARLN, ZNF710, FAM178B, IMP4, CNNM2, ZNF112, NEK6, BANP, PROM1, SKA1, AMIGO1, VAV2, CTDSPL, RFX8, RPS15, MAPK8IP3, KAT6B,
CARINH, UGGT1, VPS13D, RPL28, TGFBRAP1, TP53, NUDCD1, MYL9, SYNPR, LOC642502, MTPN, UBA7, ZNF550, SPDYE6, BCL2L1, TXNIP, SUN3, SPEN-AS1, TMPRSS9, UMODL1-AS1, CCDC134, SYT15, METTL25, TOP2A, LRIG2,
RALGAPA2, ARID1B, AHR, SEMA4A, UVSSA, FGF18, PGM2, GLO1, ENTPD4, PABPC1, HCFC1, PLEKHM1, ZNF24, BAGE3, VPS53, STK10, ATP5PF, UBR1, GSK3B, GPR25, AHNAK, STN1, ZDHHC16, CDK19, LSG1,
RNF149, SSBP1, PAPOLB, CPLANE2, MBP, SMIM11, BNIP3L, PPARD, CENPP, NCDN, PPP6R2, DDX11, TBP, MPHOSPH10, ALG10, ABITRAM, PPIB, APBB2, CCDC9B, RBM12, PTPRN, ARSA, TMEM98, ASTN2, CAPZA1,
SHROOM2, ADAMTS4, PER2, ZNF248, PTBP1, VAMP1, STK17A, THAP10, CD7, GNA14, PRKRIP1, ZNF410, KHDRBS1, SLC35E1, FOSL2, DPM2, NSRP1, EIF4A1, ATP2A3, UNC5B, LEMD1, ING2, SLC50A1, CD6, RNASET2,
CLDND2, PHAX, P2RY1, SMUG1, GSC2, NRXN2, BCLAF1, PRKAG1, ZNF449, EFEMP2, RFX1, TNRC6B, PLEKHG3, ENTREP1, ZNF655, AGRN, ERICH1, ALOX12, ARHGAP15, EBF1, MYH7, AOPEP, NTRK3, MYO19, CLYBL,
DLK1, IL1RAPL1, CTDSP2, GRK5, DGCR6, IGBP1, RBM22, FRG2C, DCAF8, APRT, GLA, ADRA2A, LINC02915, FAM110C, SASS6, YY1, RFLNA, ANAPC10, MFAP1, GEMIN4, ALG10B, TRPC2, EIF2B2, CFAP65, ASAH2B,
CCDC8, IFNA14, DPEP1, C16orf46, SLC25A13, LRFN3, EME2, BYSL, RSRC1, RNF14, RARG, AIP, THUMPD3, MYNN, NDUFAF7, DUS2, BTF3, S100B, OPLAH, ZNF518A, RPS6KB2, PIGP, NARS1, SLC7A5P2, PEAK3,
GID8, MUC6, ZNF384, PEX16, DRD5, TLX1NB, GTF3C3, TIMCC, RUNX1, RANBP17, ADK, RMP64, VPS72, BORCS5, PHRF1, AKT2, COL20A1, GSDMA, E2F4, IL17RE, KIF14, NUB1, ZNF318, COQ3, GTF3C1,
DAO, BIN1, IZUMO1, MIR7-3HG, ZNF551, SULT1E1, H4C13, TMEM244, SPG7, PXT1, UTP23, DNAH11, TPK1, KCNAB2, RAB37, SECISBP2L, SPATC1, CYTH4, OTUB1, MSL1, MPRIP, SLC35A4, PRLHR, CFAP126, GPR107,
PCSK5, EWSAT1, MIAT, RHOH, ZNF74, VENTX, MTFR1L, SEMA4C, SRP54, PGAP3, SP110, AZIN2, SPARC, ING4, EPB41L5, E2F6, MIDN, JUP, PGAM5, DYRK4, C12orf57, ZNF140, LGALS12, SNORD12, SNURF,
RAB33B, TRIM4, RAE1, FGFBP2, CCDC25, IFNA5, SF3B6, SAXO6, TAMM41, VAC14, LMNA, CAVIN1, GAB1, STARD4, ECE1, FMNL3, MYG1, LIPT1, GABPB1-IT1, CDH22, MOGS, IK, SMARCD3, SNRNP40, POMP,
RNF34, PSME4, RASGEF1B, PDCD1, MRPL10, METTL9, KLHDC2, UBC, PSD4, ATG5, RHBDF2, MSRA, EIF4E2, ACD, NUDT21, FABP6, ZNF12, PDIA6, BCL10, NHERF2, GSPT1, THOC5, ZC3H12C, PCDH8, ADAM29,
C1QTNF6, LRRC46, SCAMP2, YBEY, SIGLEC12, NRAS, TFB2M, TRIP12, POU1F1, ZNF251, TMEM208, SHE, SHANK2, CYTH2, CDV3, MIR320A, TK2, NDST3, ADAMTS13, VAV3, FAT1, WDR25, TPM4, ANAPC16, PTPRJ,
BNIP2, XPNPEP1, TIGD3, TIGD6, PTCD2, UNC50, SYNRG, NPR3, ZKSCAN2, KCNG3, UBE4A, TMEM131L, PPP4C, SYNE2, NOL11, KLHL31, PIGM, CBLC, POLR2A, CLTA, TMEM43, COL23A1, PIK3R6, DHX36, RBMS1,
PDE12, MAN1B1, GRID2, SPIN2B, SLC66A1LP, FANCD2, CFAP410, ENTHD1, SLC44A3, GGNBP2, NRIP1, GGTA1P, TRAPPC12, NR1D1, RAC2, SNHG20, LOC81691, CD2BP2, ARPC1A, NEU4, MYLK, RAB5A, SKIC8, TESK1, UCA1,
MRO, AUP1, PEX14, CHMP1A, CHSY1, EMC3, ATP2A2, CCDC28A, LYZL1, PEX12, CCNL1, RAD50, VTA1, GTSE1, PARVB, LDB1, STAT5A, MLX, IL17D, MMP14, INAVA, UBA5, MRPL24, TCHP, SMAD6,
OGA, CD3E, MRRF, OXLD1, GNAL, TBC1D31, SEC14L3, WDR35, PLAAT5, FBXO28, EOGT, GUCY1B1, VSX1, MAPKAP1, ZNF544, MXD1, POC1B, DNAAF5, BTAF1, RPL3, PCNP, PRSS55, TCP1, EYA3, ATXN2,
RNU11, NGDN, HTR2A, SUMO1, FERRY3, LINC00575, ZNF827, RBM7, CHD1L, SNTG2, ZIK1, WDR27, ZNF275, NBPF1, ACIN1, SUGT1P1, TMSB4X, CYREN, SSBP4, BMP2K, DBNDD1, ZFYVE28, P3H4, KNSTRN, TMED10,
PEDS1-UBE2V1, S100Z, SRPRA, SNX30, EXT1, MYB, UBE2N, PPP4R3B, SLAIN2, INS-IGF2, FKBP4, LAPTM4B, DARS1, COX16, TTC23L, CLN5, ZC4H2, FBN3, TNR, RPF2, PIGL, DCPH1, EDEM2, NAA11, ARHGAP31,
TRIP11, FZD2, FANCF, DEGS2, RHOF, DENND4A, WDR5B, PDXDC1, BUB1, MTTP, IGSF22, OR2T8, AGBL5, ZNF219, PPIAL4F, ANKRD12, KPNA4, TAGLN2, NOL6, OR2C1, SEPTIN6, PRR29, FAM162B, BMPR1B, HDAC10,
DRC4, RPS21, ZNF646, CCDC77, PYCR3, GRK2, ACOT7, RAMP3, DNAH9, NSD1, ZNF165, UTP25, BTN3A2, CHERP, DMAC2, NOD2, ADCY7, KDM4B, FOSB, DNAJC28, CMAHP, PQBP1, CACNA1A, ARAP1, CALCRL,
RPE, GRM1, DPH1, DLX3, MINPP1, RHOB, ZNF397, ODF4, YTHDF3, ZNF35, AZI2, RAD51AP1, INVS, ZNF721, HECW2, FAM204A, ACTR3, SNX9, IDH3B, ZFP91-CNTF, ZNF791, SNRPC, ATP8A1, MOAP1, INHBB,
ZNF19, TMEM41B, FAM50B, CLASRP, NCAPG, KCNF1, PROSER3, COL6A1, RUSF1, PRR25, SH3BP2, GRAMD4, CTSE, RAB40B, ARHGEF1, PINX1, ZSCAN5A, PSMD13, LMBRD2, MYPOP, RNF216, PCBD2, TMEM14B, DTD1, C9orf78,
SCFD2, CERK, CDK2AP1, GPATCH11, MKLN1, MFF, C6orf62, ZZEF1, ARF1, CIMIP5, AIG1, GNAI2, DNAH6, PHF23, SND1, DLST, BLMH, EXOSC5, MIR148A, TOMM5, TMEM167A, SART3, TNPO3, TMEM184B, ZBTB1,
LRTOMT, PLXDC2, KMT2C, LRP5, MYLK2, KCTD7, BROX, SLC25A53, RBM19, DAND5, C1orf35, TSNAX-DISC1, TIMM17B, ANXA4, AP2B1, MBOAT7, PRPF18, HCST, WRAP53, EHBP1, CYP19A1, ZC3H3, KLHL23, CD99, PAQR9,
MTA1, CSF1R, ZNF548, POLH, FNBP1, MICAL3, NID1, MIEF1, GCLC, MRPL54, NRROS, TIMP1, SUZ12P1, GABPA, IFRD1, FAF1, COL6A3, SELENOK, SEC14L1, POLL, MAPKBP1, DMAC1, AIMP1, ZNF595, CCNB1IP1,
TMEM44, TKFC, GTF2H1, OPA1, SGMS1, FAM111B, SEC13, SETD5, CCDC33, TMEM236, TUBB1, STARD3, CSNK1D, U2AF2, SNHG3, CHMP4B, SEC31A, SH3RF3, ZNF45, ZNF700, TOPBP1, LINC00313, DPP6, RPS19, USP3,
DLC1, PDAP1, SC5D, ZNF180, CLUH, MDS2, HPVC1, TMEM229B, DPM3, TMEM101, EIF4B, GAK, YIPF5, GIPR, USP14, INSIG2, APLN, SMYD3, ATN1, RALGDS, COPA, SIRT1, PHYH, TXLNB, ETFRF1,
LRCH1, TMEM168, LOC91450, IRF1, CYTL1, ITPKB, ALOX5, PRSS38, ACTB, ZBTB4, GRIN1, NCAPG2, EFNA5, ETV2, SLC25A6, DUSP5, CISH, FHOD1, KDM4C, MTFR1, C1orf216, MAML3, ZNF22-AS1, GLIPR2, HMG20A,
BID, NDEL1, UTP18, PEMT, SGPP2, CLEC9A, NMS, FLJ45079, OARD1, SNORA31, GPC1, DDO, BAGE, LINC01816, CCL5, STXBP1, IL7, NMI, ZGRF1, PRPF19, ZNF319, ZNF678, OSBPL10, WDR37, MIIP,
OPHN1, ST7-AS2, THAP12, PLCL2, ZKSCAN1, ANKS4B, TBCK, PRIM2, GP1BA, DYRK1A, ZNHIT3, EIF2S3, RPL15, DHX34, SP7, OSBPL5, ZNF197, SEC24C, TMEM161B, RCOR1, GTF3C2, PAK2, NIPA2, FUT4, COX10,
MTCL2, WNK2, FBXO45, SSR2, NDUFB9, RPN1, CCDC30, ZNF250, HEXA, IL15RA, ILDR1, BFAR, CDKN2D, EXOSC8, TXNL4B, PPIH, MZF1, ABCC10, ARL2BP, PAPPA, TSPY4, SUMF2, DLG2, RBX1, PYCR2,
ZNF506, ATRIP, LOC145783, WASH2P, POLR1B, UBLCP1, PHF2, PIGT, YIPF4, PPM1G, BORCS6, TINF2, ZBTB9, SPRED1, POLE, PEX2, MYO1D, SOX12, ST20-AS1, ELMO1, ZNF32, SF3B4, ARHGEF2, DMBX1, MAPK1IP1L,
CMTM7, TMX1, ERH, EXOC2, TTC19, ZC3H8, PDE4A, IQGAP2, SLC39A11, DIRC3, PAIP2B, PTK2B, RGS6, FHL3, CDH4, B3GNT3, SNX27, ME2, IL21R, GPI, SMIM12, MTG1, VPS16, MYH9, MLEC,
CIRBP, ZNF696, ATXN7L1, MANF, MXI1, GTPBP3, PFN1P2, TOMM40L, CRYL1, ZDHHC6, C1orf122, COL4A2, TMA7, DLEC1, DCAF12, CHST12, GABPB2, COX17, PPIG, EGR1, ZNF786, GLB1L, CLMB, EHD3, COLEC11,
FAM177B, PTPRH, HRH2, CTSD, PSMD4, PSMA6, IRAK3, TMSB4XP8, PAPOLG, MYO5A, DECR1, LHFPL4, SEL1L, NT5M, UBA52, SRFBP1, IL3RA, CARS1, LRRC8D, PDE6D, FADD, GPATCH2, TMX4, SCLT1, ERG,
STAM2, TEX261, MED26, TIGD1, ALKBH4, USP19, GADD45B, ZNF445, EXOC8, ADAT2, VAMP2, B4GALT1, FAM124A, CRYBB1, USP16, IMMT, ARHGAP9, DDX18, IRAK1, WDR53, JAK2, CAMTA2, MORN3, DENND3, LRRC37B,
DNM2, PSRC1, MDH2, ABRACL, NDUFAF3, LAMTOR5, VDAC3, GBE1, APTX, CDK5RAP1, PTPN4, CCDC71, ATP9B, EGLN1, KRT76, RMI2, GPX1, PHF14, CLRN3, CLPP, RHEB, ME3, G3BP2, PAIP2, RLIM,
CMTM3, RAB7A, TRMT13, LPGAT1, PAQR8, SEC24A, PIP5K1B, TYW5, ITGAV, CD68, RFFL, TDP2, ALKBH8, ZNF33A, ELMOD2, TMEM179B, ZDBF2, RCC1, SOAT2, ZRANB1, ORC4, ZNF780A, PMS2CL, PCCA, TM9SF3,
TPT1, GATAD1, ISY1, NOSIP, MEI1, FADS2, GSN, P2RX3, DAZL, WARS1, ZNF324, RSBN1L, NFE2L1, LYRM1, ZNF501, LINC00114, NPM2, RPL22L1, ZCWPW1, ST20, TOMM22, MAK16, SEZ6, DDX17, JDP2,
TMEM267, RAB14, DDX21, TUBG1, TIMM8B, CPT1C, HNRNPA0, POLG, BRWD1, CDC7, ANAPC15, EXD2, GRM2, LINC00588, KISS1, LIG1, CRBN, SUGCT, ZNF225, CATSPERD, IFI16, NDUFV1, SNHG12, OSGEPL1, METTL22,
PLA2G6, DIPK2A, CCDC148, STMP1, ZNF81, LOC646471, KLF6, ITGA5, RPP38, MPDU1, AIFM1, PRPF3, CASC2, PRKAB1, LYAR, GLRA3, PEBP4, TRRAP, TMEM11, ZNF79, LEFTY1, ZNF579, NR1H3, SLTM, UNC13A,
ZBTB7B, PTPN12, PRR7, DLEU2, PNKP, PAFAH2, ZMYND10, CPEB2, CYP1A2, LAMTOR1, CTR9, DENND2D, PRICKLE2, AP3S2, CST3, ZFP36L2, NGFR, HMGN4, ZNF580, FMNL1, SERPINE3, KIAA0513, USP7, IRX2, TOP1MT,
RNF41, PADI4, CDC37L1, LBH, ZNF407, ARF3, GALK2, FUT8, APH1A, ARL5C, NCF4, NSUN3, CADM2, ATF3, RNF122, OR2AT4, FUNDC2, FAM193A, COQ9, SH3PXD2A, BTRC, SELL, PRDM10-DT, DNM1, NEIL1,
PDE4D, NR1H2, SCAMP4, BTG4, NF1, NDRG1, WDR44, TRIM24, LRCH4, LRRC25, EIF6, CBR4, MED18, ENOX2, HPS5, HARS1, MCTP1, SF3A3, FOXK1, PACC1, DHFR2, HYPK, SPSB3, LIPH, BICDL3P,
GLRX3, RFWD3, NCBP1, PPM1M, LRWD1, NAP1L4, ATF4, ZDHHC18, GSE1, HBP1, CREM, SMAP2, XPOT, CD93, DTHD1, LACTB, PSMB3, BBLN, DELE1, PRSS22, EZH2, ATG7, BAG1, CD83, MRPL44,
PAX1, PTDSS1, ACSL6, CD36, LPAL2, MIR570, ETV3, MYO1C, TRMT44, MCUR1, TMEM94, PPP6R3, UQCRQ, JUND, RAB10, ATP2C2, PTCH2, TRIM35, LOC93622, DNAJC6, PRDM2, CCDC32, TCP10L3, RAPGEF6, LRPAP1,
GNB5, BHLHA9, UBASH3A, ZNF136, LRRC74A, NUDT14, MAMDC2, UVRAG, PSMA1, ATG101, PIK3R5, LRRC75A, H4C8, DYNLT2, EPS15L1, SFT2D3, TRNAU1AP, OR10A5, ARHGAP8, CHAMP1, LOC100190940, TEDC1, DCSTAMP, TNFRSF10C, GNPTG,
FSIP1, ZFP36L1, SRRM2, TUT7, MTSS1, CEP20, MYEOV, NOC3L, RNF145, MBD5, IQCF6, LSM10, RTN1, TMEM175, DOCK6, PLD3, OPCML, YWHAE, TBC1D2, RFC2, SERPINB6, SETBP1, LMF1, MED29, SNORD17,
NOB1, ARHGEF7, EPOR, USP12, TBXAS1, WDR90, GNL2, BOD1L1, LIMD1, ARHGAP39, KLHL9, POLN, UBXN6, EXOSC1, CFAP52, MPP7, PIGF, COPS7A, POP4, CDH26, ILF3, XPNPEP3, GLI4, MAP6, SWI5,
NIFK, AP4B1, RAB32, C6orf89, MOB3C, INPP4B, RCHY1, MYLK3, DCTN5, CMKLR2, FAM156B, GABPB1, GCH1, MARK3, GLYATL1, AP3B1, PAOX, SKP1, KDM6B, SP1, MMP9, NCBP2, YWHAB, IRF2BPL, CYP24A1,
STAMBP, PTPN6, ETF1, ZFP91, AQP2, LIN7A, NECAP2, CDC16, CFAP74, INTS5, HNRNPL, TAF11, INTS1, AQR, CLCN3, RNASEH1, PPP3CA, CXCL2, CD47, MAGI2, TSTD2, ZFPL1, KMT5A, WASF1, POLR1C,
OSBPL7, GGTLC2, SIPA1, SLC29A3, HERPUD2, ASPRV1, CELF1, MTMR9, ZNF234, STK38L, TIPARP, SIGLEC5, N4BP2L2, CXorf38, RPL26, CASTOR3P, NBR1, RPS19BP1, ICOSLG, TUBGCP6, NRXN1, TRIL, STAT5B, LLPH, PITPNB,
TEP1, TXNDC8, RAB3IP, ST14, MLH3, MUL1, RHPN1, PLA2G1B, GORASP2, DACT3, PLCH1, SLU7, IL6ST, CLK2, INO80E, GRWD1, PLEKHF2, TMEM132D, PISD, E2F3, HMOX1, SCYL3, MAP2K1, TPPP, TRMT112,
SNRPB2, NFIX, POMT1, ALG3, ECD, MARCHF1, FCGRT, THG1L, GJC3, TPRA1, CAPN10, RBFOX3, PLA2G15, UBXN7, POM121C, CCNJ, MLLT11, TCAM1P, CEL, MCRS1, NKAP, SRSF6, SLC29A2, MYL6B, CRACR2A,
SURF6, IMPA1, IGSF10, TAFA5, ZNF763, CLEC10A, TERC, RARRES1, WASH3P, GALNS, RPL31, MBOAT1, ASB3, FNTB, NEDD9, KIF5C, C8orf48, FUT1, SLC67A2, COPG1, TMUB2, ZNF184, STX16, MEFV, NOTCH2NLA,
LYSET, TYW3, LRRC32, BLTP1, CARD19, IKZF4, SHC4, NPW, TMEM115, UBE2F, RMDN1, FYRD1, NLRP3, GLDC, HSP90AB1, TATDN3, GPRIN1, TMEM69, CD82, SLC39A6, RPL38, ETFA, TBC1D15, MIR181C, MTHFR,
RAB24, ANKRD50, COMMD2, INPP5F, MTERF4, GASK1A, KIAA0930, RUVBL2, SLC38A11, CD46, ABHD10, STIL, DDB1, NEK4, PSMC5, TOP1, WWOX, MIR133A2, COMMD4, SMARCA4, LINC02880, MICOS13, P3H1, ETV5, NSA2,
FBXO15, CCDC51, JOSD2, MAP3K14, ASF1B, WDFY4, MAS1, BRSK1, SNRPN, PIP4P2, CHADL, WIPI2, SDHB, RFXANK, PDZK1IP1, COMTD1, DMAC2L, NPHP4, BFSP1, EFHC1, NCOA7, CATIP, U2SURP, CSK, CFDP1,
TMBIM6, CNMD, MANBA, SLC38A10, CAP1, MFN2, CD19, HEMK2, B3GNT2, ATP6V1E1, DGKD, POM121, AIPL1, SNF8, DSCC1, GJB2, PIK3C3, ZDHHC14, TSACC, C11orf71, WDR74, PDZD8, OAS2, EIF3A, GLYATL2,
MYO16, CTF1, ALOX12P2, SDHA, PKN1, GAS5, TM4SF1, COTL1, NAT10, RGS10, NXPE1, ZC3HAV1, PDIK1L, PRR5, KDM5C, FAM222B, IGF1R, ABCA3, IL31RA, DUS3L, PAK3, TPP2, PLEKHF1, ZNRF3, SIGLEC17P,
LINC00523, HSBP1, IQGAP1, RPA3, G6PD, IQGAP3, GOLGA3, HSPA9, FAM20C, UST, DLL4, DHRS7B, NAA60, RNU6ATAC, BRK1, SRXN1, GALNT2, TBC1D16, CACNA1C, ZSCAN9, LYPLA1, FSCN1, JARID2, RNF40, FOXO1,
PRSS30P, SLC9A8, LSM3, BUB3, CMIP, ELOC, PHF12, CHMP7, XPNPEP2, CDKL1, BAZ2A, PCM1, THAP5, GIT2, LOC340074, RPL32P3, RPS3, CYP4V2, GZMB, CFAP36, DOP1A, BOC, MYF6, BDH1, MFSD1,
TASP1, MRPS16, SRGAP1, C2CD2L, RNMT, RASIP1, ANKRD11, RNF139, ZNF718, TDP1, SRD5A3, PPP1R35, PSMC2, SARS1, MARCHF6, NLRC3, UQCC6, SDHD, ZNF814, OSTM1, TOR1A, SECISBP2, FGFBP3, LOC100272217, OLFM3,
STK32C, PLAU, SPIN1, CFAP97D1, CYB561D2, C15orf40, ACOX3, HENMT1, EMC4, WDR45B, KIAA0232, TANGO2, RPL27, ETV1, MARS1, ADSL, ZDHHC4, ADCY6, TMEM234, EPSTI1, DPP8, IFT57, MRPL39, AAK1, CPSF3,
CCNJL, SCAND1, LONP2, JPH4, NRDE2, RPIA, RETREG3, RIC8B, CNST, SERINC1, COPE, UMODL1, PPIF, SHC3, PLPBP, UBL5, LOC148696, MTIF2, DYNLL1, ZNF717, REEP1, ASS1, MIA3, VAV1, RSPO4,
MORN1, RDH16, RAB8A, CUL7, C1S, LBR, ANAPC5, RGS1, RPL34, EMID1, RBM48, CABLES1, TNRC18, ZNF324B, CFAP298, RUFY4, PDE3A, LIG4, DUSP12, FANCI, EMC7, JADE2, PNMA2, VN1R4, TMEM250,
SELENON, GGT7, IFNAR2, RANBP9, RAB30, TMEM60, SLC23A2, HNRNPA2B1, TRMT61B, CCT5, ABCG1, CPA6, ARID3B, B4GALT3, ACAP2, ANTXRL, PMS1, GTSF1L, ATP7B, IFT172, RAP2A, HNRNPF, SRSF4, AATF, LINC01465,
STK40, REL, SNX20, REEP2, KRCC1, LATS1, ATG4C, NMRAL1, FAP, GPX4, UTP11, GOLT1B, GPR141, ERGIC1, DUSP4, FRG2, DRAXIN, SIN3A, AMDHD1, LCT, SART1, BTK, BEGAIN, SEPTIN11, GINM1,
BLOC1S4, TAPBPL, SLC35B3, ARL14EP, MAPKAPK3, NFASC, MRPL33, CTDNEP1, LPIN3, ESR2, AKR1B1, CFAP161, TMED4, PTPRU, TTPAL, CTTNBP2, BCL2, DMTF1, MS4A15, NME1, MICOS10, SPPL2B, AURKB, TAS2R41, LOC374443,
UPK3A, SAMD1, EIF4ENIF1, RASSF1, ZNF497, ATP6V0A2, PNMA8A, DDX5, CABCOCO1, ACBD3, ARHGAP17, SPOCD1, MEF2D, LCMT1, ELL, DNM3, ADAR, SLC39A13, ERP44, EID2B, DEF6, CAMK2B, KCNJ12, MBTPS2, MARCKSL1,
RAMAC, TACC3, MR1, CDC50A, MEAK7, SUN5, ZMAT3, DMRTA2, SPAG8, DDX46, ANKRD9, OCIAD1, DBNL, MRPL53, LINC00115, TMEM14A, LINC01588, SEM1, PSME3IP1, SCARNA1, MICALL2, ZNF252P, RFC4, ZNF266, DDIAS,
ST6GALNAC6, GORAB, LIMK2, BCOR, F2RL1, RPRD1B, DHDDS, TDRP, FITM2, ADAM12, KCNIP1, PHOSPHO2, RAB31, ZBTB38, FOXD2, NCKAP1L, SNX8, RAB11A, LRP10, TOP3B, NBL1, CCDC102B, METTL17, NBEAL1, KDM5A,
ZKSCAN8, PIK3R2, DAD1, CFAP418, OR4D9, TM7SF2, TMEM68, CCNT2, CSNK2A1, MXD3, TAF2, TNN, PSMD8, GON4L, GP6, SLC6A12, FAM53B, AAR2, NUP214, SLC25A37, NSMCE1, FAM114A2, PCOTH, ZDHHC5, ZFP82,
DNAJC15, KIFC3, EPS8L3, TAF7, C3orf38, ALKBH2, MLNR, EEF2K, BIVM, MIR557, MVB12B, DCP1A, NUP107, H4C16, LRP5L, FAM120B, AADAT, PTPN2, WTAP, SECTM1, ZNF577, CLPTM1, ERF, MLKL, GPR12,
CCL16, SLCO2B1, ZNF773, ELAC2, C11orf65, HTR5A, GMCL1, TFPT, HIF1AN, MDH1, TMEM209, IPO4, COPB2, PIK3AP1, PDIA5, FUCA2, EIF3I, DYNLL2, FGFR4, XXYLT1, TSEN54, M1AP, CHI3L2, CAMTA1, PRR5-ARHGAP8,
INTS6, ARF4, SORCS2, ARRDC1-AS1, CCDC57, ZFYVE16, NDUFA8, RASAL3, SERTAD2, STAB1, DCLRE1B, P2RY8, SYNDIG1, SIRT4, PRDM4, MED15, IRGQ, SLC38A1, COG7, FIZ1, ZNF341, ULBP2, NDFIP2, MRPL2, POU2F1,
BAGE2, CCT6B, TOMM6, KNL1, MARCHF8, TRMT10A, TOMM7, ZNF200, TRPM5, SPCS1, WDR3, CDKL3, METTL25B, MEF2B, SPATA1, NFYC, GCNT3, YAF2, BBS4, METTL2B, ZNF593, ZBTB26, DLGAP3, AMZ2, DTNB,
SNCB, COG4, SCFD1, ZCCHC7, CASP8, ELP3, UBE2L3, MTERF1, CCDC163, LMAN2, LRRC20, MMP24, SLC30A9, ORC1, POLRMT, PLEKHA6, CFL1P1, METAP2, GTF2F2, SLC25A15, H4C6, RAP1GAP, GFM2, ZNF331, REXO4,
MYCBP2, TM4SF18, ITGB1BP1, KLLN, CYP46A1, KIN, CTSA, ADIPOQ, MIR17HG, SMC5, UQCRH, LIN7C, SIGLEC8, EPB41L4A, LIPC, COMMD9, DAB2IP, DHX32, KCTD16, CSMD1, SEMA4D, MIR609, EIF2B4, SPATA31C1, THADA,
METTL5, CCDC171, SNX3, ZCRB1, KLHDC4, CCDC184, LOC100133331, STAB2, LCP1, CEMIP, LTBR, THPO, DDOST, C9orf163, CEACAM8, WFIKKN2, SCML1, NDUFB5, TJP3, TTC12, CA13, SLA, RNF182, SMTN, GPT2,
MIR596, MRPL52, MRPL30, CEP57L1, MON1B, CXCR4, BICDL1, SEPTIN2, KRR1, NUBP1, ALS2CL, PRKCB, MCM3AP, BTN1A1, KYAT1, IBA57, DHRS2, PSMC1, FAM24B, DDRGK1, MPV17, RTEL1, NRSN2, RPL21, GPAA1

Gene set: FLI1-21571218-MEGAKARYOCYTES-HUMAN
Study: PMID:21571218
